Organism: Homo sapiens
Source: Alliance of Genome Resources disease annotations
Evidence codes: IAGP association of genotype and phenotype

Associated genes (1):
- DNM1L (dynamin 1L): implicated, IAGP

Disease: optic atrophy 5
An optic atrophy characterized by degeneration of retinal ganglion cells resulting in slowly progressive visual loss with variable onset from the first to third decades that has material basis in heterozygous of mutation in DNM1L on chromosome 12p11.21.
Identifier: DOID:0111438
Synonyms: OPA5
Parent terms: is a autosomal dominant disease; is a Hereditary Optic Atrophies
